Organism: Gallus gallus
Source: Gene Ontology annotations
Aspect: molecular function
Evidence codes: IEA electronic annotation

Genes annotated directly (1):
- STK38 (serine/threonine kinase 38): enables, IEA

Further genes annotated to more specific terms (16):
ANKRD13A ANKRD13B ANKRD13D DDRGK1 DNAJB2 FAN1 HGS JARID2 PEX1 PEX6 RIOK3 RNF169 SAYSD1 SQSTM1 TP53BP1 UIMC1

GO term: ubiquitin-like protein reader activity
A molecular adaptor that recognizes and binds a target protein containing a ubiquitin-like modification and that brings the target protein into contact with another protein to allow those proteins to function in a coordinated way.
Identifier: GO:0140035
Synonyms: ubiquitination-like modification-dependent protein binding; ubiquitination-like protein reader activity
Parent terms: is a protein-macromolecule adaptor activity
Child terms with annotated genes: ubiquitin-modified protein reader activity (14); UFM1-modified protein reader activity (3)
